Organism: Arabidopsis thaliana
Source: Gene Ontology annotations
Aspect: molecular function
Evidence codes: IDA direct assay

Genes annotated directly (1):
- PSAT1 (phospholipid sterol acyl transferase 1): enables, IDA PMID:16020547

GO term: phosphatidylethanolamine-sterol O-acyltransferase activity
Catalysis of the reaction: a phosphatidylethanolamine + a sterol = a sterol ester + a lysophosphatidylethanolamine.
Identifier: GO:0080095
Parent terms: is a acyltransferase activity, transferring groups other than amino-acyl groups
